# osteogenesis imperfecta type 15

Organism: Xenopus tropicalis
Source: Alliance of Genome Resources disease annotations
Evidence codes: IEA electronic annotation

An osteogenesis imperfecta that has material basis in mutation in the WNT1 gene on chromosome 12q13.

Associated genes (1):
- wnt1 (Wnt family member 1): implicated via orthology, IEA based on WNT1 (Hsa)

Identifier: DOID:0110347
Synonyms: OI15; OI, type XV; osteogenesis imperfecta type XV
Parent terms: is a autosomal recessive disease; is a osteogenesis imperfecta
